Transcription factor: ZNF280D (zinc finger protein 280D)
Species: Homo sapiens
Database: ChEA3 tissue library, innate immunity
Content: genes co-expressed with the factor in samples of this tissue

Co-expressed genes (300):
ELF2, ZNF675, ZNF780A, CEP43, RP3-449O17.1, DIS3L, VPS13B, NUBPL, ZDHHC15, CACNB4, ANKZF1, ZNF70, ANKRD36BP2, SERPINA10, ACACB, ZNF273, ERVW-1, PUS7L, PXMP4, NXNL2, RP1-34L19.1, ZNF451, ZNF37BP, ASPA, ZNF493,
CRCP, TIGD1, C9orf85, ZNF43, ZNF713, CCDC144BP, ZNF382, DZANK1, RP11-124L9.2, ZNF714, CCDC148, DTWD1, MSH6, EFHC1, BRWD1, DLX6, PLA2G2C, ERV3-1, AP002962.1, CYP46A1, CRLF3, CLOCK, EPPIN, PCDHGA6, SLC5A12,
ZNF157, ZDHHC21, ZNF431, ZNF519, MBD5, RBFOX3, CA5B, WHAMMP2, LCLAT1, MRPS17P1, EFCAB12, SEPTIN7P2, PRAMENP, UGGT2, ZNF420, TSPAN10, TBCK, MOK, RAD52, FBXO15, AC000367.1, CTDSPL2, OR4C7P, CCDC144A, SENP7,
SUZ12P1, DLEU1, SRD5A1, RP11-536P16.8, RP11-111M22.2, LRRC2, CHEK2P3, ZNF570, ATG12, BMS1P2, DCAF16, PPP5D1P, NTNG1, RP11-432L12.1, RPS20P22, FAAP24, LRRC37A5P, CCDC169, MTCYBP6, RP11-226E21.4, FAM153B, RP11-363E6.1, STPG1, TERF1, TBXA2R,
TFAP4, NPHP3, ZNF595, DNAH9, FMO3, HMGB1P22, CREB1, CYB5R5, PLXDC1, PPP1R13L, ACSM2A, CIMIP5, MPIG6B, RP4-569D19.5, POLM, PMS1, PDE6A, AC097463.2, DEFA11P, C4orf36, CCDC158, PIAS2, TCTN1, PTCHD1, ZNF471,
FGF13, EFCAB6, HSFY5P, ZNF83, HMGN1P14, CFAP68, RP11-749H20.3, ATP8B3, TBC1D5, TMC7, KRABD5, ANKRD36C, MMS22L, CHRNB4, HIBCH, KRTAP20-1, POLN, RP11-797H7.6, RAB28P1, PTEN, XKR5, GADL1, ESCO1, SLC25A42, RP11-496I2.8,
IPO5P1, SLC60A2, TPRXL, CCL16, KRTAP19-7, RP11-19P22.3, RP11-463M14.1, RP11-657G5.2, NT5DC3, ZSCAN30, GABPB2, PLEKHA3, KRTAP21-3, RP11-185J20.2, TSLIG2, AC004129.7, CROCCP3, PDE11A, RAB11AP2, KLHDC1, AC005626.3, ADAM32, PRRC2CP1, USP17L19, ABHD1,
RP11-476J6.1, IGKV2-19, MARK2P14, GOLGA2P5, CCDC91, LHFPL5, RP11-402K9.1, AC068287.1, C2orf81, TTC17, APOBEC3D, GDAP2, RP11-107P7.2, ANKRD36, YWHAQP9, RP11-617J18.1, AP006285.1, AP006285.2, RP11-157B13.1, RP11-157B13.14, RP11-248B24.5, LMBR1, RP6-166C19.12, RP6-166C19.13, RP6-166C19.15,
RP6-166C19.19, RP6-166C19.21, CORIN, RP1-300I2.3, SERPINA7P1, EFCAB3, PCSK7, TUT4, MTND1P18, CTC-360J11.5, FAM228B, MEMO1P5, PMP2, SACK1F, PEX1, LINC02210, TRAPPC3L, RP11-566K19.12, ZNF549, CLPTM1LP1, IQANK1, ICE2, DELEC1, CCDC122, MRPS18BP1,
AC010518.3, CTC-550B14.10, TRIM73, ZNF716, KIF6, OR5BN1P, WDPCP, DEFB105B, KRTAP23-1, CTC-339O9.2, ARHGAP8, AC092933.4, RP6-166C19.22, STARD9, RDH16, ZNF483, FBXL17, ZNF8, SLC47A2, KCNV1, ZNF737, TTLL5, RP11-324E6.4, EFCAB5, CCDC66,
IGKV1-35, RP11-802H3.1, DEFB108A, FAM90A22, LRRD1, LRAT, CH17-223I5.10, AGO3, RP13-146A14.1, LRRC74B, USP8, RP11-80N2.2, AC007136.1, KIR3DX1, RP11-790I12.4, RP11-275O4.4, ARID1B, RP11-42I10.3, RP11-101B14.4, RP11-440D17.1, TUBB4BP5, SNX3P1Y, ZBTB8A, DNAJC19P3, RP11-362F19.2,
ZNF321P, MIXL1, GRAMD4P6, USP9YP36, LARS1, RP13-644M16.5, IGKV2D-36, TCEA1, ZNF347, AC137527.2, IGHD2OR15-2A, IGHD2OR15-2B, KRTAP19-9P, ELOCP5, RP13-619I2.2, RNF222, HERC2P8, PRSS27, ACSBG1, L3MBTL1, CCT6B, HERC2P5, ZNF429, DPPA3P3, RIC3
